Organism: Homo sapiens
Source: Alliance of Genome Resources disease annotations
Evidence codes: IAGP association of genotype and phenotype; IEA electronic annotation

Associated genes (20):
- MMP1 (matrix metallopeptidase 1): marker via orthology, IEA based on Mmp1 (Rno)
- PTK7 (protein tyrosine kinase 7 (inactive)): implicated via orthology, IEA based on ptk7a (Dre)
- ADAMTS9 (ADAM metallopeptidase with thrombospondin type 1 motif 9): implicated via orthology, IEA based on adamts9 (Dre)
- HOXD10 (homeobox D10): marker via orthology, IEA based on Hoxd10 (Rno)
- YAP1 (Yes1 associated transcriptional regulator): implicated via orthology, IEA based on yap1 (Dre)
- TBX6 (T-box transcription factor 6): implicated via orthology, IEA based on tbx6 (Dre)
- WWTR1 (WW domain containing transcription regulator 1): implicated via orthology, IEA based on wwtr1 (Dre)
- HOXA11 (homeobox A11): marker via orthology, IEA based on Hoxa11 (Rno)
- RIN2 (Ras and Rab interactor 2): implicated, IAGP
- SSPOP (SCO-spondin, pseudogene): implicated via orthology, IEA based on sspo (Dre)
- HOXC10 (homeobox C10): marker via orthology, IEA based on Hoxc10 (Rno)
- FGFR3 (fibroblast growth factor receptor 3): implicated via orthology, IEA based on Fgfr3 (Mmu)
- SLC10A7 (solute carrier family 10 member 7): implicated, IAGP
- INPPL1 (inositol polyphosphate phosphatase like 1): implicated via orthology, IEA based on inppl1a (Dre)
- COL1A2 (collagen type I alpha 2 chain): implicated via orthology, IEA based on col1a2 (Dre)
- FBN1 (fibrillin 1): implicated, IAGP PMID:24833718
- HOXD11 (homeobox D11): marker via orthology, IEA based on Hoxd11 (Rno)
- FBN2 (fibrillin 2): implicated, IAGP PMID:24833718
- ELP1 (elongator acetyltransferase complex subunit 1): implicated, IAGP PMID:11097445
- TPH1 (tryptophan hydroxylase 1): implicated, IAGP PMID:18794762

Shown not to apply (1):
- TPH1 : not implicated, IAGP PMID:21192222; IAGP PMID:21308753

Further genes annotated to more specific terms (27):
ADGRG6, DPY19L2P2, DPY19L2P1, SELENON, FKBP14, DNAH10, PTPN11, SLC6A9, SLC39A8, DHRS3, KIF6, KATNB1, MBTPS1, DPY19L1, TRPV4, KIF7, PPP2R3B, PRMT5, FLNB, ODAD3, RUNX3, DPY19L2, MYH7, MYH6, ZMYND10,
DNAAF1, PAX7

Disease: scoliosis
A bone structure disease characterized by an appreciable lateral deviation in the normally straight vertical line of the spine.
Identifier: DOID:0060249
Synonyms: scolioses
Parent terms: is a bone structure disease; is a Spinal Curvatures
Child terms with annotated genes: idiopathic scoliosis (21); craniosynostosis-scoliosis syndrome (1); congenital myopathy 19 (1); spondylocarpotarsal synostosis syndrome (3); rigid spine muscular dystrophy 1 (1); parastremmatic dwarfism (1); Kyphoscoliosis (1)
